Gene list: mir196b
Organism: Homo sapiens
Source: Harmonizome dataset GeneRIF Biological Term Annotations
Set type: biological term
Association: gene-biological term associations from literature-supported statements describing functions of genes
Measurement: association by literature curation

Genes (10):
- ABL1 (ABL proto-oncogene 1, non-receptor tyrosine kinase)
- BCR (BCR activator of RhoGEF and GTPase)
- ERG (ETS transcription factor ERG)
- ETS2 (ETS proto-oncogene 2, transcription factor)
- HMGA2 (high mobility group AT-hook 2)
- HOXA10 (homeobox A10)
- HOXA9 (homeobox A9)
- HOXA@ (homeobox A cluster)
- MIR10B (microRNA 10b)
- MIR196B (microRNA 196b)
